Organism: Mus musculus
Source: Enrichr library MGI Mammalian Phenotype Level 4 2024
Set type: genes associated with a phenotype
Resource: http://www.informatics.jax.org/

Genes (28):
- Pck2 (phosphoenolpyruvate carboxykinase 2 (mitochondrial))
- Hmga1 (high mobility group AT-hook 1)
- Gnrhr (gonadotropin releasing hormone receptor)
- Gal3st1 (galactose-3-O-sulfotransferase 1)
- Syce2 (synaptonemal complex central element protein 2)
- Aff4 (AF4/FMR2 family, member 4)
- Mvk (mevalonate kinase)
- CGB1
- Fkbp4 (FK506 binding protein 4)
- Itpr1 (inositol 1,4,5-trisphosphate receptor 1)
- Pax8 (paired box 8)
- Lhcgr (luteinizing hormone/choriogonadotropin receptor)
- Map7 (microtubule-associated protein 7)
- Sox30 (SRY (sex determining region Y)-box 30)
- Krt1 (keratin 1)
- Adgrg2 (adhesion G protein-coupled receptor G2)
- Baz2a (bromodomain adjacent to zinc finger domain, 2A)
- Nhlh2 (nescient helix loop helix 2)
- Rln1 (relaxin 1)
- Cul4a (cullin 4A)
- Ggnbp2 (gametogenetin binding protein 2)
- C3ORF62
- Dbndd2 (dysbindin domain containing 2)
- Kiss1r (KISS1 receptor)
- Fshr (follicle stimulating hormone receptor)
- Cip2a (cell proliferation regulating inhibitor of protein phosphatase 2A)
- Fbrsl1 (fibrosin-like 1)
- Fancl (Fanconi anemia, complementation group L)

Set: Small Epididymis MP:0004930
